Organism: Canis lupus familiaris
Source: Gene Ontology annotations
Aspect: biological process
Evidence codes: IBA biological aspect of ancestor; IEA electronic annotation; ISS sequence or structural similarity

Genes annotated directly (1):
- DYNLT3 (dynein light chain Tctex-type 3): involved in, ISS

Genes annotated directly: involved in, IEA (16):
IQGAP1, CDK11, FBXO5, GMNN, XPC, DAPK3, TTC28, SIK1, TTLL12, NEK9, CDK10, DLGAP5, PLK1, NEK7, CDKN1A, MCIDAS

Genes annotated directly: involved in, IBA (4):
A0A8I3MVQ9, MAPKBP1, MASTL, YWHAE

Genes annotated directly: involved in, IBA; IEA (9):
AFAP1L2, CDC26, CDK5RAP3, CYLD, FOXM1, INTS13, PIM2, PIM3, RPRM

Further genes annotated to more specific terms (238):
A0A8I3N1C2, A0A8I3NL89, A0A8I3P4A2, A0A8I3P6F9, A0A8I3Q402, A0A8I3S1N2, ABRAXAS1, ACVR1, ADAMTS1, AIF1, AMBRA1, ANAPC11, ANAPC15, ANAPC4, ANAPC5, ANAPC7, ANGEL2, ANKRD17, APC, APPL1, APPL2, ATF2, ATM, ATR, AURKA,
BABAM1, BABAM2, BIRC5, BLM, BMP4, BMP7, BORA, BRCA1, BRINP1, BRINP2, BRINP3, BRSK1, BTC, BUB1, BUB1B, CCDC57, CCDC8, CCND1, CCND3, CCNE1, CCNE2, CCNH, CD28, CDC14A, CDC16,
CDC20, CDC23, CDC25A, CDC25B, CDC25C, CDC6, CDC7, CDCA2, CDCA5, CDK1, CDK2, CDK3, CDK4, CDK5RAP2, CDK6, CDK7, CDKN1B, CDKN1C, CDKN2B, CDKN2C, CDKN2D, CENPE, CENPF, CHEK2, CHFR,
CHMP4C, CLSPN, CPSF3, CTNNB1, CUL7, CUL9, DACT1, DCUN1D3, DDB1, DLG1, DMRT1, DONSON, DTL, DUSP3, E2F7, EDN1, EGF, EIF4EBP1, EIF4G1, EME1, EPGN, EREG, ETAA1, FAM107A, FANCD2,
FBXO43, FBXW5, FGF10, FOXA1, FOXN3, FUNDC2, FZD3, GAS1, GEN1, GPR132, GTPBP4, HASPIN, HECA, HECW2, HEXIM2, HUS1, IER3, IGF2, IK, IL1B, INHBA, INIP, INO80, INS, INTS3,
KANK2, KIF14, KLHL18, KLHL22, KMT2E, KNTC1, LCMT1, LGMN, LOC100684931, LOC100687713, LOC119877459, LOC610150, LRP5, LSM10, LSM11, MAD1L1, MAD2L1, MAD2L1BP, MAP3K20, MARK3, MBLAC1, MDM2, MEIOC, MKI67, MNAT1,
MRE11, MRNIP, MTBP, MUS81, NABP1, NABP2, NAE1, NBN, NDC80, NEK11, NEK6, NHERF1, NKX3-1, NME6, NOP53, NUP62, OBSL1, ORC1, PABIR3, PDGFB, PDGFRB, PDIK1L, PDXP, PITPNM1, PKMYT1,
PLK3, PLK5, PPP1R10, PPP2CA, PRKDC, PSME1, PSME2, PSME3, PTEN, PTPN3, RAB11A, RAD17, RAD21, RAD51B, RAD51C, RAD9A, RB1, RBL1, RBL2, RBM46, RCC2, RFWD3, RGCC, RINT1, RPS6KB1,
RPTOR, RRM1, RRM2, RRM2B, SASS6, SDE2, SKA3, SPDL1, SPHK1, STIL, TAOK2, TEX14, TFAP4, TGFA, TICRR, TIPIN, TM4SF5, TNF, TOM1L1, TOPBP1, TPR, TRIP13, TSNAX, TTK, UBE2C,
UIMC1, USP44, VPS4A, WEE1, XRCC3, ZFP36L1, ZFYVE19, ZNF207, ZNF655, ZNF830, ZW10, ZWILCH, ZWINT

GO term: regulation of mitotic cell cycle
Any process that modulates the rate or extent of progress through the mitotic cell cycle.
Identifier: GO:0007346
Synonyms: mitotic cell cycle modulation; mitotic cell cycle regulation; modulation of mitotic cell cycle progression; regulation of mitotic cell cycle progression; regulation of progression through mitotic cell cycle
Parent terms: is a regulation of cell cycle
Regulates: regulates mitotic cell cycle
Child terms with annotated genes: regulation of mitotic nuclear division (69); regulation of mitotic cell cycle, embryonic (2); negative regulation of mitotic cell cycle (131); positive regulation of mitotic cell cycle (56); regulation of mitotic cell cycle phase transition (180); regulation of mitotic cell cycle DNA replication (1); regulation of mitotic spindle checkpoint (11); regulation of mitotic DNA damage checkpoint (2)
